# progressive dementia with neuroserpin inclusion bodies

Organism: Homo sapiens
Source: GenCC gene-disease validity submissions

Genes (1):
- SERPINI1 (serpin family I member 1): supportive (autosomal dominant, Orphanet) PMID:12103288

Identifier: MONDO:0035161
